Organism: Mus musculus
Source: Gene Ontology annotations
Aspect: biological process
Evidence codes: IBA biological aspect of ancestor; IDA direct assay; IEA electronic annotation; IMP mutant phenotype; ISO sequence orthology; TAS traceable author statement

Genes annotated directly (21):
- Cngb1 (cyclic nucleotide gated channel beta 1): acts upstream of or within, IMP PMID:15634774
- Gnat1 (G protein subunit alpha transducin 1): acts upstream of or within, IMP PMID:11095744; IMP PMID:11853756; IMP PMID:15073279; IMP PMID:16249514; 2 more | involved in, IEA
- Slc24a2 (solute carrier family 24 (sodium/potassium/calcium exchanger), member 2): acts upstream of, IMP (part of cellular response to high light intensity) PMID:28650316
- Guca1a (guanylate cyclase activator 1a (retina)): acts upstream of or within, IMP PMID:11493703; IMP PMID:15173221 | involved in, IEA
- Arrb1 (arrestin, beta 1): acts upstream of or within, IMP PMID:11853756
- Cds2 (CDP-diacylglycerol synthase 2): involved in, TAS PMID:16023307
- Lrit1 (leucine-rich repeat, immunoglobulin-like and transmembrane domains 1): acts upstream of or within, IMP PMID:29590623
- Opn1mw (opsin 1 (cone pigments), medium-wave-sensitive (color blindness, deutan)): involved in, IEA; IBA
- Cabp4 (calcium binding protein 4): acts upstream of or within, IMP PMID:16249514 | involved in, IBA
- Opn4 (opsin 4 (melanopsin)): involved in, IMP PMID:12808468; IMP PMID:22051675; IMP PMID:30017393; IDA PMID:35274137; 3 more
- Opn5 (opsin 5): involved in, IMP PMID:30936473; IMP PMID:40700017; IBA
- Guca1b (guanylate cyclase activator 1B): acts upstream of or within, IMP PMID:11493703; IMP PMID:15173221 | involved in, IEA
- Slc24a4 (solute carrier family 24 (sodium/potassium/calcium exchanger), member 4): acts upstream of, IMP (part of cellular response to high light intensity; occurs in cone photoreceptor outer segment) PMID:28650316
- Asic2 (acid-sensing ion channel 2): acts upstream of or within, IMP PMID:14762118
- Gngt1 (guanine nucleotide binding protein (G protein), gamma transducing activity polypeptide 1): acts upstream of or within, IMP PMID:18367617
- Gnat2 (G protein subunit alpha transducin 2): acts upstream of or within, TAS PMID:11095744; IMP PMID:17408617; IMP PMID:18171936; IMP PMID:29518352 | involved in, IEA
- Rgr (retinal G protein coupled receptor): involved in, IEA; IBA
- Opn1sw (opsin 1 (cone pigments), short-wave-sensitive (color blindness, tritan)): involved in, IEA; IBA
- Rho (rhodopsin): acts upstream of or within, IMP (occurs in retinal rod cell) PMID:16723493 | involved in, IEA; IBA
- Rcvrn (recoverin): acts upstream of or within, IMP PMID:15173221
- Pde6d (phosphodiesterase 6D, cGMP-specific, rod, delta): acts upstream of or within, TAS PMID:9781033

Genes annotated directly: involved in, IBA (7):
Cabp1, Cabp2, Cabp5, Gpr52, Gpr88, Opn3, Rrh

Further genes annotated to more specific terms (7):
- Pcp2 (Purkinje cell protein 2 (L7))
- Gnb1 (guanine nucleotide binding protein (G protein), beta 1)
- Gnb3 (guanine nucleotide binding protein (G protein), beta 3)
- Gnat3 (G protein subunit alpha transducin 3)
- Aipl1 (aryl hydrocarbon receptor-interacting protein-like 1)
- Rgs9 (regulator of G-protein signaling 9)
- Pde6c (phosphodiesterase 6C, cGMP specific, cone, alpha prime)

GO term: phototransduction
The sequence of reactions within a cell required to convert absorbed photons into a molecular signal.
Identifier: GO:0007602
Parent terms: is a signal transduction; is a detection of light stimulus
Child terms with annotated genes: phototransduction, visible light (11); phototransduction, UV (1); red, far-red light phototransduction (1); G protein-coupled opsin signaling pathway (8)
